Disease: autosomal recessive congenital ichthyosis 6
Species: Caenorhabditis elegans
Database: Alliance of Genome Resources disease annotations
Description: An autosomal recessive congenital ichthyosis characterized by generalized ichthyosis, hyperkeratosis, parakeratosis and moderate acanthosis that has material basis in homozygous or compound heterozygous mutation in the NIPAL4 gene on chromosome 5q33.
Identifier: DOID:0060715
Synonyms: ARCI6; autosomal recessive congenital ichthyosis, NIPAL4-related; ichthyosis, NIPAL4-related; NIPAL4-RELATED CONDITION; NIPAL4-RELATED DISORDERS
Parent terms: is a autosomal recessive congenital ichthyosis
Evidence codes: IEA electronic annotation

Associated genes (1):
- nipa-1 (Magnesium transporter NIPA2): implicated via orthology, IEA based on NIPAL4 (Hsa)
